Relations of Homo sapiens CYP4X1 in MSigDB transcription factor motif sets, through Pathway Commons

CYP4X1 has its expression controlled by MAZ.